Relations of Homo sapiens CCDC17 in MSigDB transcription factor motif sets, through Pathway Commons

CCDC17 has its expression controlled by SP1.